# troponin T binding

Organism: Gallus gallus
Source: Gene Ontology annotations
Aspect: molecular function
Evidence codes: IEA electronic annotation

Binding to troponin T, the tropomyosin-binding subunit of the troponin complex.

Genes annotated directly (1):
- TNNI2 (troponin I2, fast skeletal type): enables, IEA

Identifier: GO:0031014
Parent terms: is a cytoskeletal protein binding
